abnormal development of cement gland
Xenopus laevis, Xenbase phenotype annotations

An abnormal development of the cement gland.

Identifier: XPO:0132420

Genes whose perturbation gives this phenotype (2):
- foxi1.L (forkhead box I1 L homeolog): morpholino injection PMID:17229765
- foxi1.S (forkhead box I1 S homeolog): morpholino injection PMID:17229765
